# mediator complex binding

Organism: Aspergillus nidulans FGSC A4
Source: Gene Ontology annotations
Aspect: molecular function
Evidence codes: IEA electronic annotation

Binding to a mediator complex. The mediator complex is a protein complex that interacts with the carboxy-terminal domain of the largest subunit of RNA polymerase II and plays an active role in transducing the signal from a transcription factor to the transcriptional machinery. The Saccharomyces complex contains several identifiable subcomplexes: a head domain comprising Srb2, -4, and -5, Med6, -8, and -11, and Rox3 proteins; a middle domain comprising Med1, -4, and -7, Nut1 and -2, Cse2, Rgr1, Soh1, and Srb7 proteins; a tail consisting of Gal11p, Med2p, Pgd1p, and Sin4p; and a regulatory subcomplex comprising Ssn2, -3, and -8, and Srb8 proteins. Metazoan mediator complexes have similar modular structures and include homologs of yeast Srb and Med proteins.

Genes annotated directly (1):
- rcoA (protein rcoA): enables, IEA

Identifier: GO:0036033
Parent terms: is a protein-containing complex binding
